SNORA2C (Homo sapiens): relations recorded in curated interaction databases

SNORA2C interacts with ILF3 (BioGRID) [PMID 22751105].